Sickle cell S-O Arab disease
Homo sapiens, Orphanet rare diseases and associated genes

Identifier: ORPHA:700090
Parent terms: is a Sickle cell disease due to hemoglobin S and a non-S/non-C hemoglobin variant

Associated genes (1):
- HBB (hemoglobin subunit beta): disease-causing germline mutation(s), PMID:32595482
